Organism: Rattus norvegicus
Source: miEAA, GO Annotations indirect mature

microRNAs (1):
- rno-miR-208a-3p

microRNA set: atrioventricular canal morphogenesis (GO:1905222)
